Organism: Homo sapiens
Source: ChEA3 tissue library, retina
Content: genes co-expressed with the factor in samples of this tissue

Co-expressed genes (300):
TLR2, HCAR1, RHEX, WT1, CASP8, KCTD9P5, RP11-381O7.3, TMEM40, LIPC, SNX18P3, NR6A1, ASCC1, TBC1D8, GTF2IP13, TNFSF15, RP11-64D22.5, AL354822.1, LAT2, ACP7, TMEM267, ZNF674, AHCYP5, RP11-390M11.1, ADAP2, STAG3L3,
NSUN4, SLFN13, SOD2, RPS26P30, VSTM1, RNF213, RP11-754I20.1, MCOLN3, TFPI, SPDYE16, SLCO2B1, SYTL1, SIRPB1, GAPDHP39, NUGGC, CFLAR, SPDYE10, CH17-472G23.2, SRGAP1, ZNF7, IL12RB2, CXCL2, RP11-52B19.10, SMIM12, SLC22A20P,
MACROD2, TGM4, APOBEC3D, MRPS5, IRF1, ENTPD5, NFKBIA, FAM231D, CRACR2A, CCDC83, APOBEC3G, ADGRE2, POU5F1, LILRB3, DUXAP9, GOLGA2P5, ACTL11P, RP11-508N22.9, EVI2B, ZBP1, TRIM38, CD38, STAG3L2, RBM28, SFI1,
SRGAP2C, GTF2IP20, HLA-L, CCL28, FGD6, ZNF26, SLC9A2, F2, SZT2, CCDC200, SPDYE2, CCDC198, SIGLEC15, PTGR1, OR2A9P, ADGB, IL1A, NPIPB4, APOL6, HNRNPH1P1, SH2D6, SLC22A25, TAF8, NBPF3, RP11-169L17.3,
CARINH, BSND, MTO1, DNM1P51, APOL1, ULBP1, RBMY1E, TLL2, CMC2, GPR82, PTPN3, TACR2, SLC52A1, SUOX, KCNJ16, MTCYBP32, C5orf22, CYB5R5, SLC5A4, CYP4A22, IGSF10, RASGRP4, CA1, LAMP3, TMEM154,
VNN1, NPAP1, CLEC4M, TCF23, SLC22A11, BMS1P22, AQP7, ZNF114, LRRK1, IL40, ARHGAP8, POC1B, PRSS22, MTND5P2, PAXIP1, PPHLN1, RP13-726E6.2, RP11-98J23.1, MARK2P8, RP11-427E4.1, ALOX12P2, TRAF3IP3, TRPM4, HNRNPA1P3, SH2D3A,
CLUHP8, CCDC125, CTD-2370N5.3, CD40, CFAP107, CIITA, P2RX4, IL4R, SRD5A1, REDIC1, SACK1F, CHIT1, ZSCAN5A, OR2AT4, F2RL3, SMIM31, FOXL2NB, SFT2D2, ARMC3, ESR2, CLEC4E, PTGES3L, CTC-479C5.12, SLC35D4, OR7E128P,
RP11-72K17.2, NEDD4, HERC2P4, RP11-613M10.9, PM20D1, CLNK, SLC22A2, FCAR, CTD-2311M21.2, AOX2P, MRNIP, DFFA, MCOLN2, ITGAX, RP11-313I2.10, MYORG, ICOSLG, FCHSD1, LGALS17A, ZBTB35, AL360294.1, MTATP6P2, MAP4K2, SIDT1, CEACAM1,
OR9G9, RP11-571E6.4, ATXN3, RP11-124L9.2, AP5S1, FAM197Y3, KLKP1, CEACAM8, NBPF9, IYD, SPDYE3, RP11-597D13.7, KCNV1, GCSAML, AC004076.7, CCR3, TPCN2, LIN28A, RP11-646I6.3, ZNF442, SPDYE1, MTCO1P46, OR7C2, SLC26A9, ZNF621,
MTND5P18, GADL1, RP11-38O23.4, AKR1B15, MTND3P20, RP11-849H4.2, MTCYBP24, RP11-210L7.1, OPA3, MRRF, MPV17L, POU2F3, PXMP4, ACSF3, OFD1P10Y, XPNPEP3, FGD2, HTR5BP, RP11-292B8.2, IL1RAP, MROH3P, RAD51D, APOOP1, AC090960.1, CR1,
HELB, WHAMMP3, RP11-294C11.10, ASB18, OR9H1, ORC2, TXK, CATSPERG, ANKRD13C-DT, ITIH1, AC063976.7, CLDN16, ADAM3A, CCL3L3, MRTFB, MTND6P25, RAD51B, FCRL1, MTATP6P3, MTRFR, MTND4LP30, MTND5P6, CYP2F1, PAX9, MYO1A,
CXorf38, VWDE, CFAP144P1, NUMB, PATE4, CD300E, MTND5P30, ADGRE1, IGFL4, LINC00680, LY9, ZNF850, HPSE2, RP11-216M21.9, CSF2RA, UBE2V1P1, TPM3P9, FCGR3B, HYPK, SFTPB, AADACL2, CYP2G2P, PHACTR4, GHRL, MTCYBP19

Transcription factor: ZNF716 (zinc finger protein 716)
